GO term: memory B cell differentiation
Species: Sus scrofa
Database: Gene Ontology annotations
Description: The process in which a B cell acquires the specialized features of a memory B cell. Memory B cells are cells that can respond rapidly to antigen re-exposure by production of high-affinity antibody.
Identifier: GO:0002319
Synonyms: memory B lymphocyte differentiation; memory B-cell differentiation; memory B-lymphocyte differentiation
Parent terms: is a mature B cell differentiation involved in immune response; is a immunological memory formation process
Aspect: biological process
Evidence codes: IEA electronic annotation

Genes annotated directly (1):
- ST3GAL1 (ST3 beta-galactoside alpha-2,3-sialyltransferase 1): involved in, IEA
